# NONHSAG050113

Organism: Homo sapiens
Source: miEAA, NPInter mature

microRNAs (16):
- hsa-miR-130a-3p
- hsa-miR-130b-3p
- hsa-miR-216a-3p
- hsa-miR-301a-3p
- hsa-miR-301b-3p
- hsa-miR-30b-3p
- hsa-miR-30d-3p
- hsa-miR-30e-3p
- hsa-miR-33a-3p
- hsa-miR-33b-3p
- hsa-miR-340-5p
- hsa-miR-3666
- hsa-miR-376c-3p
- hsa-miR-4295
- hsa-miR-454-3p
- hsa-miR-7-2-3p
